Organism: Homo sapiens
Source: miEAA, miRTarBase mature

microRNAs (1):
- hsa-miR-412-3p

microRNA set: GUCY1A3
